microRNA set: negative regulation of somatostatin secretion (GO:0090275)
Species: Rattus norvegicus
Database: miEAA, GO Annotations indirect mature

microRNAs (3):
rno-miR-139-5p, rno-miR-29a-3p, rno-miR-30a-5p
